Organism: Homo sapiens
Source: Harmonizome dataset HMDB Metabolites of Enzymes
Set type: metabolite
Association: protein-metabolite associations by manual literature curation
Measurement: association by literature curation

Genes (34):
- APOA1 (apolipoprotein A1)
- APOA4 (apolipoprotein A4)
- APOA5 (apolipoprotein A5)
- APOB (apolipoprotein B)
- APOC3 (apolipoprotein C3)
- APOE (apolipoprotein E)
- CD36 (CD36 molecule (CD36 blood group))
- CEL (carboxyl ester lipase)
- CES1 (carboxylesterase 1)
- CETP (cholesteryl ester transfer protein)
- CPT1A (carnitine palmitoyltransferase 1A)
- CPT1B (carnitine palmitoyltransferase 1B)
- CPT2 (carnitine palmitoyltransferase 2)
- DGAT1 (diacylglycerol O-acyltransferase 1)
- DGAT2 (diacylglycerol O-acyltransferase 2)
- LIPA (lipase A, lysosomal acid type)
- LIPC (lipase C, hepatic type)
- LIPE (lipase E, hormone sensitive type)
- LIPF (lipase F, gastric type)
- LIPG (lipase G, endothelial type)
- LPL (lipoprotein lipase)
- MGLL (monoglyceride lipase)
- MOGAT1 (monoacylglycerol O-acyltransferase 1)
- MOGAT2 (monoacylglycerol O-acyltransferase 2)
- MOGAT3 (monoacylglycerol O-acyltransferase 3)
- MTTP (microsomal triglyceride transfer protein)
- P4HB (prolyl 4-hydroxylase subunit beta)
- PLB1 (phospholipase B1)
- PNLIP (pancreatic lipase)
- PNLIPRP1 (pancreatic lipase related protein 1)
- PNLIPRP2 (pancreatic lipase related protein 2 (gene/pseudogene))
- PNPLA3 (patatin like domain 3, 1-acylglycerol-3-phosphate O-acyltransferase)
- PNPLA4 (patatin like domain 4, phospholipase and triacylglycerol lipase)
- SLC27A1 (solute carrier family 27 member 1)

Gene set: TG(18:1(11Z)/22:5(4Z,7Z,10Z,13Z,16Z)/22:6(4Z,7Z,10Z,13Z,16Z,19Z))
Link: http://www.hmdb.ca/metabolites/HMDB49553
